GO term: translational frameshifting
Species: Gallus gallus
Database: Gene Ontology annotations
Description: A mechanism whereby different proteins may result from a single mRNA molecule, due to a change in the parsing of three nucleotides per codon relative to an initiating AUG codon.
Identifier: GO:0006452
Parent terms: is a translational elongation
Aspect: biological process
Evidence codes: IEA electronic annotation

Complexes and other annotated entities (1):
- non-coding RNA: involved in, IEA
